Organism: Homo sapiens
Source: Harmonizome dataset Pathway Commons Protein-Protein Interactions
Set type: interacting protein
Association: protein-protein associations from low-throughput or high-throughput protein-protein interaction data
Measurement: association by data aggregation

Genes (1):
UBC

Gene list: HOXC5
homeobox C5. This gene belongs to the homeobox family of genes. The homeobox genes encode a highly conserved family of transcription factors that play an important role in morphogenesis in all multicellular organisms. Mammals possess four similar homeobox gene clusters, HOXA, HOXB, HOXC and HOXD, which are located on different chromosomes and consist of 9 to 11 genes arranged in tandem. This gene, HOXC5, is one of several homeobox HOXC genes located in a cluster on chromosome 12. Three genes, HOXC5, HOXC4 and HOXC6, share a 5' non-coding exon. Transcripts may include the shared exon spliced to the gene-specific exons, or they may include only the gene-specific exons. Two alternatively spliced variants have been described for HOXC5. The transcript variant which includes the shared exon apparently doesn't encode a protein. The protein-coding transcript variant contains gene-specific exons only. [provided by RefSeq, Jul 2008] (NCBI Entrez Gene Database, 3222)
Link: http://www.ncbi.nlm.nih.gov/gene/3222
